# brain ischemia

Organism: Mus musculus
Source: Alliance of Genome Resources disease annotations
Further genes annotated only to more specific terms: 337
Evidence codes: IEA electronic annotation; TAS traceable author statement

An ischemia that is characterized by insufficient blood flow to the brain to meet metabolic demand.

Associated genes (244):
- Bmal1: marker via orthology, IEA based on Bmal1 (Rno)
- Zeb2: marker via orthology, IEA based on Zeb2 (Rno)
- Gal: marker via orthology, IEA based on Gal (Rno)
- Fos: marker via orthology, IEA based on Fos (Rno)
- Pdgfb: marker via orthology, IEA based on Pdgfb (Rno)
- Adk: marker via orthology, IEA based on Adk (Rno)
- Gc: marker via orthology, IEA based on Gc (Rno)
- Tnfrsf1a: implicated via orthology, IEA based on Tnfrsf1a (Rno)
- Ghr: marker via orthology, IEA based on Ghr (Rno)
- Dpysl2: marker via orthology, IEA based on Dpysl2 (Rno)
- Grin1: marker via orthology, IEA based on Grin1 (Rno)
- Il17a: marker via orthology, IEA based on IL17A (Hsa), Il17a (Rno)
- Endog: marker via orthology, IEA based on Endog (Rno)
- Il18: marker via orthology, IEA based on Il18 (Rno)
- Mapk8: implicated via orthology, IEA based on Mapk8 (Rno)
- Casp1: marker via orthology, IEA based on Casp1 (Rno)
- Tfam (transcription factor A, mitochondrial): marker via orthology, IEA based on Tfam (Rno)
- Map3k7: marker via orthology, IEA based on Map3k7 (Rno)
- Map2 (microtubule-associated protein 2): marker via orthology, IEA based on Map2 (Rno)
- Ireb2: marker via orthology, IEA based on Ireb2 (Rno)
- Tubb3: implicated via orthology, IEA based on TUB2 (Sce)
- Ada: marker via orthology, IEA based on Ada (Rno)
- Tubb4b: implicated via orthology, IEA based on TUB2 (Sce)
- S100b: marker via orthology, IEA based on S100B (Hsa); IEA based on S100b (Rno)
- Slc8a2: marker via orthology, IEA based on Slc8a2 (Rno)
- Kcnk10: marker via orthology, IEA based on Kcnk10 (Rno)
- Prkca (protein kinase C, alpha): marker via orthology, IEA based on Prkca (Rno)
- Csf2rb2 (colony stimulating factor 2 receptor, beta 2, low-affinity (granulocyte-macrophage)): marker via orthology, IEA based on Csf2rb (Rno)
- Tfrc: marker via orthology, IEA based on Tfrc (Rno)
- Scn5a: marker via orthology, IEA based on Scn5a (Rno)
- Hif1a: marker via orthology, IEA based on Hif1a (Rno)
- Il1b (interleukin 1 beta): marker via orthology, IEA based on Il1b (Rno)
- Akap12: marker via orthology, IEA based on Akap12 (Rno)
- Ptpn5: marker via orthology, IEA based on Ptpn5 (Rno)
- Aco1: marker via orthology, IEA based on Aco1 (Rno)
- Src: implicated via orthology, IEA based on Src (Rno)
- Kcnk2: marker via orthology, IEA based on Kcnk2 (Rno)
- Bmp6: marker via orthology, IEA based on Bmp6 (Rno)
- Tjp1: marker via orthology, IEA based on Tjp1 (Rno)
- Slc11a2 (solute carrier family 11 (proton-coupled divalent metal ion transporters), member 2): marker via orthology, IEA based on Slc11a2 (Rno)
- Ccl2: marker via orthology, IEA based on Ccl2 (Rno)
- Inhba: marker via orthology, IEA based on INHBA (Hsa); IEA based on Inhba (Rno) | implicated via orthology, IEA based on INHBA (Hsa)
- Abcb1b: marker via orthology, IEA based on Abcb1b (Rno)
- Cited2: marker via orthology, IEA based on Cited2 (Rno)
- Srgap1: implicated via orthology, IEA based on Srgap1 (Rno)
- Cdk5r1: implicated via orthology, IEA based on Cdk5r1 (Rno)
- Ppbp: marker via orthology, IEA based on PPBP (Hsa)
- Bmp4: marker via orthology, IEA based on Bmp4 (Rno)
- Tubb1: implicated via orthology, IEA based on TUB2 (Sce)
- Spi1: marker via orthology, IEA based on Spi1 (Rno)
- Mmp3: marker via orthology, IEA based on Mmp3 (Rno)
- Ntrk1: marker via orthology, IEA based on Ntrk1 (Rno)
- Casp12: marker via orthology, IEA based on Casp12 (Rno)
- Dag1: marker via orthology, IEA based on Dag1 (Rno)
- Lif: marker via orthology, IEA based on Lif (Rno)
- Fga: implicated via orthology, IEA based on Fga (Rno)
- Mcm2: marker via orthology, IEA based on Mcm2 (Rno)
- Ret: marker via orthology, IEA based on Ret (Rno)
- Glud1 (glutamate dehydrogenase 1): marker via orthology, IEA based on Glud1 (Rno)
- Ptprz1: marker via orthology, IEA based on Ptprz1 (Rno)
- Drd2 (dopamine receptor D2): marker via orthology, IEA based on Drd2 (Rno)
- Bad: marker via orthology, IEA based on Bad (Rno)
- Plau: marker via orthology, IEA based on Plau (Rno)
- Ager: marker via orthology, IEA based on Ager (Rno)
- Slc8a3: marker via orthology, IEA based on Slc8a3 (Rno)
- App: marker via orthology, IEA based on App (Rno)
- Prkcd: implicated via orthology, IEA based on Prkcd (Rno)
- Foxo3: marker via orthology, IEA based on Foxo3 (Rno)
- Csf2rb: marker via orthology, IEA based on Csf2rb (Rno)
- Irak4: marker via orthology, IEA based on Irak4 (Rno)
- Pcna: marker via orthology, IEA based on Pcna (Rno)
- Slc29a1: implicated via orthology, IEA based on Slc29a1 (Rno)
- Mir210: marker via orthology, IEA based on MIR210 (Hsa)
- Hmox1: marker via orthology, IEA based on Hmox1 (Rno)
- Naglu: marker via orthology, IEA based on Naglu (Rno)
- Ddit3: marker via orthology, IEA based on Ddit3 (Rno)
- Lgals3: marker via orthology, IEA based on Lgals3 (Rno)
- Pla2g4a (phospholipase A2, group IVA (cytosolic, calcium-dependent)): marker via orthology, IEA based on Pla2g4a (Rno)
- Tgfb1: marker via orthology, IEA based on Tgfb1 (Rno)
- Hdac3: marker via orthology, IEA based on Hdac3 (Rno)
- Hspa1b: marker via orthology, IEA based on Hspa1b (Rno) | implicated via orthology, IEA based on Hspa1a (Rno)
- Aqp3: marker via orthology, IEA based on Aqp3 (Rno)
- Pgf: implicated via orthology, IEA based on PGF (Hsa)
- Edn1: marker via orthology, IEA based on Edn1 (Rno)
- Gstp1: implicated via orthology, IEA based on Gstp1 (Rno)
- Adora1: marker via orthology, IEA based on Adora1 (Rno)
- Hspa1a: marker via orthology, IEA based on Hspa1b (Rno) | implicated via orthology, IEA based on Hspa1a (Rno)
- Prkaca: marker via orthology, IEA based on Prkaca (Rno)
- Nos3: implicated via orthology, IEA based on Nos3 (Rno)
- Slc8a1: implicated via orthology, IEA based on Slc8a1 (Rno)
- Slc9a1: implicated via orthology, IEA based on Slc9a1 (Rno)
- Bcl2: implicated via orthology, IEA based on Bcl2 (Rno)
- Slit2: marker via orthology, IEA based on Slit2 (Rno)
- Mmp2: marker via orthology, IEA based on Mmp2 (Rno)
- Akap1: marker via orthology, IEA based on Akap1 (Rno)
- Casp3: implicated via orthology, IEA based on Casp3 (Rno)
- Ctsl: marker via orthology, IEA based on Ctsl (Rno)
- Cxcl10: marker via orthology, IEA based on Cxcl10 (Rno)
- Tlr4: marker via orthology, IEA based on Tlr4 (Rno) | implicated via orthology, IEA based on TLR4 (Hsa)
- Dnmt3a: marker via orthology, IEA based on Dnmt3a (Rno)
- Serpine1: implicated via orthology, IEA based on SERPINE1 (Hsa), Serpine1 (Rno)
- Mbd2: marker via orthology, IEA based on Mbd2 (Rno)
- Fst: marker via orthology, IEA based on Fst (Rno)
- Notch3: implicated via orthology, IEA based on Notch3 (Rno) | implicated, TAS (Tg(Notch3*R169C)88Bbb) PMID:20071773
- Robo1: implicated via orthology, IEA based on Robo1 (Rno)
- Rnf146 (ring finger protein 146): marker via orthology, IEA based on Rnf146 (Rno)
- Ctsc: marker via orthology, IEA based on Ctsc (Rno)
- Hcn2: marker via orthology, IEA based on Hcn2 (Rno)
- Tlr2: marker via orthology, IEA based on Tlr2 (Rno)
- Pak1: marker via orthology, IEA based on Pak1 (Rno)
- Mmp13: implicated via orthology, IEA based on Mmp13 (Rno)
- Tubb6: implicated via orthology, IEA based on TUB2 (Sce)
- Bace1: marker via orthology, IEA based on Bace1 (Rno)
- Kdr: implicated via orthology, IEA based on Kdr (Rno)
- Mapt: implicated via orthology, IEA based on Mapt (Rno)
- Epo (erythropoietin): marker via orthology, IEA based on Epo (Rno) | implicated via orthology, IEA based on EPO (Hsa)
- Trf: implicated via orthology, IEA based on TF (Hsa)
- Lonp1: implicated via orthology, IEA based on Lonp1 (Rno)
- Apoe: marker via orthology, IEA based on Apoe (Rno)
- Anxa1: implicated via orthology, IEA based on ANXA1 (Hsa), Anxa1 (Rno)
- Mmp14: marker via orthology, IEA based on Mmp14 (Rno)
- Esr2: marker via orthology, IEA based on Esr2 (Rno)
- Aif1: marker via orthology, IEA based on Aif1 (Rno)
- Fadd: marker via orthology, IEA based on Fadd (Rno)
- Igf1: implicated via orthology, IEA based on IGF1 (Hsa), Igf1 (Rno) | marker via orthology, IEA based on Igf1 (Rno)
- Eif2s1: implicated via orthology, IEA based on Eif2s1 (Rno)
- Tek: marker via orthology, IEA based on Tek (Rno)
- Bnip3l: marker via orthology, IEA based on Bnip3l (Rno)
- Hsp90aa1: marker via orthology, IEA based on HSP90AA1 (Hsa)
- Egr1: marker via orthology, IEA based on Egr1 (Rno)
- Dbh: marker via orthology, IEA based on Dbh (Rno)
- Apaf1 (apoptotic peptidase activating factor 1): marker via orthology, IEA based on Apaf1 (Rno)
- Nes: marker via orthology, IEA based on Nes (Rno)
- Trpc6: marker via orthology, IEA based on Trpc6 (Rno)
- Aqp8: marker via orthology, IEA based on Aqp8 (Rno)
- Angpt2: implicated via orthology, IEA based on Angpt2 (Rno)
- Hspa8: marker via orthology, IEA based on Hspa8 (Rno)
- Crh: marker via orthology, IEA based on Crh (Rno)
- Btg2: marker via orthology, IEA based on Btg2 (Rno)
- Nrf1: marker via orthology, IEA based on Nrf1 (Rno)
- Ttr: marker via orthology, IEA based on Ttr (Rno)
- Ccr2: marker via orthology, IEA based on Ccr2 (Rno)
- Becn1: marker via orthology, IEA based on Becn1 (Rno)
- Cnp: marker via orthology, IEA based on Cnp (Rno)
- Cs: implicated via orthology, IEA based on Cs (Rno)
- Th (tyrosine hydroxylase): marker via orthology, IEA based on Th (Rno)
- Nr3c1: marker via orthology, IEA based on Nr3c1 (Rno)
- Crp (C-reactive protein, pentraxin-related): implicated via orthology, IEA based on CRP (Hsa)
- Epor: marker via orthology, IEA based on Epor (Rno)
- Nptxr: marker via orthology, IEA based on Nptxr (Rno)
- Gfra1: marker via orthology, IEA based on Gfra1 (Rno)
- Tubb4a: implicated via orthology, IEA based on TUB2 (Sce)
- Angpt1: implicated via orthology, IEA based on ANGPT1 (Hsa)
- Daxx: implicated via orthology, IEA based on Daxx (Rno)
- Casp8: marker via orthology, IEA based on Casp8 (Rno)
- F2r: marker via orthology, IEA based on F2r (Rno)
- Alox15: marker via orthology, IEA based on Alox15 (Rno)
- Oprm1: marker via orthology, IEA based on Oprm1 (Rno)
- Ppp1r1b: marker via orthology, IEA based on Ppp1r1b (Rno)
- Sos1: implicated via orthology, IEA based on Sos1 (Rno)
- Cdk5: implicated via orthology, IEA based on Cdk5 (Rno)
- Hcn1: marker via orthology, IEA based on Hcn1 (Rno)
- Ptgs2: implicated via orthology, IEA based on Ptgs2 (Rno)
- Dusp6: marker via orthology, IEA based on Dusp6 (Rno)
- Igf2: marker via orthology, IEA based on IGF2 (Hsa)
- Bcl2l1: marker via orthology, IEA based on Bcl2l1 (Rno)
- Cxcr3: marker via orthology, IEA based on Cxcr3 (Rno)
- Prkacb: marker via orthology, IEA based on Prkacb (Rno)
- Cst3: marker via orthology, IEA based on CST3 (Hsa)
- Mir140: marker via orthology, IEA based on MIR140 (Hsa)
- Gja1: marker via orthology, IEA based on Gja1 (Rno)
- Ero1a: marker via orthology, IEA based on Ero1a (Rno)
- Tubb2b: implicated via orthology, IEA based on TUB2 (Sce)
- Cast: implicated via orthology, IEA based on Cast (Rno)
- Creb1 (cAMP responsive element binding protein 1): marker via orthology, IEA based on Creb1 (Rno)
- Grin2b: marker via orthology, IEA based on Grin2b (Rno)
- Tubb2a: implicated via orthology, IEA based on TUB2 (Sce)
- Ptgis: implicated via orthology, IEA based on Ptgis (Rno)
- Map3k5: marker via orthology, IEA based on Map3k5 (Rno)
- Mdh2 (malate dehydrogenase 2, NAD (mitochondrial)): implicated via orthology, IEA based on Mdh2 (Rno)
- Aifm1: marker via orthology, IEA based on Aifm1 (Rno)
- Fth1: marker via orthology, IEA based on Fth1 (Rno)
- Ptgs1: marker via orthology, IEA based on PTGS1 (Hsa)
- Alox5: implicated via orthology, IEA based on Alox5 (Rno)
- Grin2a: marker via orthology, IEA based on Grin2a (Rno)
- Grin3a: marker via orthology, IEA based on Grin3a (Rno)
- Aqp4 (aquaporin 4): marker via orthology, IEA based on Aqp4 (Rno)
- Ccl20: marker via orthology, IEA based on Ccl20 (Rno)
- Adnp: implicated via orthology, IEA based on Adnp (Rno)
- Akt1: marker via orthology, IEA based on Akt1 (Rno)
- Acvr2b: marker via orthology, IEA based on ACVR2B (Hsa)
- Sele: implicated via orthology, IEA based on SELE (Hsa)
- Ppp1r15a: marker via orthology, IEA based on Ppp1r15a (Rno)
- Bcan: marker via orthology, IEA based on Bcan (Rno)
- Proz: implicated via orthology, IEA based on PROZ (Hsa)
- Ctsb (cathepsin B): marker via orthology, IEA based on Ctsb (Rno)
- Vip: implicated via orthology, IEA based on Vip (Rno)
- Gsn: marker via orthology, IEA based on GSN (Hsa)
- Nos1: implicated via orthology, IEA based on Nos1 (Rno)
- Cp: marker via orthology, IEA based on Cp (Rno)
- Plat: implicated via orthology, IEA based on PLAT (Hsa) | marker via orthology, IEA based on Plat (Rno)
- Msi1: marker via orthology, IEA based on Msi1 (Rno)
- Epha4: marker via orthology, IEA based on Epha4 (Rno)
- Aqp5 (aquaporin 5): marker via orthology, IEA based on Aqp5 (Rno)
- Adamts1: marker via orthology, IEA based on Adamts1 (Rno)
- Irak1: marker via orthology, IEA based on Irak1 (Rno)
- C3: marker via orthology, IEA based on C3 (Rno)
- Gstp2: implicated via orthology, IEA based on Gstp1 (Rno)
- Cxcl12: marker via orthology, IEA based on Cxcl12 (Rno)
- Mpo: marker via orthology, IEA based on Mpo (Rno)
- Clock: marker via orthology, IEA based on Clock (Rno)
- Il6st: marker via orthology, IEA based on Il6st (Rno)
- Casp9: marker via orthology, IEA based on Casp9 (Rno)
- Prkdc: implicated via orthology, IEA based on Prkdc (Rno)
- Ccr5: marker via orthology, IEA based on Ccr5 (Rno)
- Igfbp3: marker via orthology, IEA based on Igfbp3 (Rno)
- Cav1: marker via orthology, IEA based on Cav1 (Rno)
- Cspg4: marker via orthology, IEA based on Cspg4 (Rno)
- Csf3 (colony stimulating factor 3 (granulocyte)): implicated via orthology, IEA based on CSF3 (Hsa)
- Slc6a1: implicated via orthology, IEA based on Slc6a1 (Rno)
- Fasl: marker via orthology, IEA based on Faslg (Rno)
- Clu: marker via orthology, IEA based on Clu (Rno)
- Il6: implicated via orthology, IEA based on IL6 (Hsa)
- Mbp: marker via orthology, IEA based on Mbp (Rno)
- Mdk: implicated via orthology, IEA based on MDK (Hsa)
- Nppa: implicated via orthology, IEA based on NPPA (Hsa)
- Fas: marker via orthology, IEA based on Fas (Rno)
- Fgf1 (fibroblast growth factor 1): implicated via orthology, IEA based on FGF1 (Hsa), Fgf1 (Rno)
- Tubb5: implicated via orthology, IEA based on TUB2 (Sce)
- Cat: implicated via orthology, IEA based on CAT (Hsa), Cat (Rno)
- Mmp9: implicated via orthology, IEA based on Mmp9 (Rno)
- Csf1r: implicated via orthology, IEA based on Csf1r (Rno) | marker via orthology, IEA based on Csf1r (Rno)
- Oaz1: marker via orthology, IEA based on Oaz1 (Rno)
- Hspa9: marker via orthology, IEA based on Hspa9 (Rno)
- Csl: implicated via orthology, IEA based on Cs (Rno)
- Ptk2b: implicated via orthology, IEA based on Ptk2b (Rno)
- Map1lc3a: marker via orthology, IEA based on Map1lc3a (Rno)
- Nox1: implicated via orthology, IEA based on Nox1 (Rno)
- Apex1: marker via orthology, IEA based on Apex1 (Rno)
- Naip2 (NLR family, apoptosis inhibitory protein 2): marker via orthology, IEA based on Naip6 (Rno)
- Agtr2: implicated via orthology, IEA based on Agtr2 (Rno)
- Casp6: marker via orthology, IEA based on Casp6 (Rno)
- Ywhab: marker via orthology, IEA based on Ywhab (Rno)
- Bax: marker via orthology, IEA based on Bax (Rno)

Identifier: DOID:2316
Synonyms: brain ischemias; Cerebral Hypoperfusion; cerebral ischemia; Cerebral Ischemias; Ischaemic encephalopathy; ischemic encephalopathies
Parent terms: is a ischemia; is a cerebrovascular disease
Child terms with annotated genes: transient cerebral ischemia (220); brain infarction (276); Brain Hypoxia-Ischemia (1)
